Organism: Mus musculus
Source: Gene Ontology annotations
Aspect: biological process
Evidence codes: IBA biological aspect of ancestor; IDA direct assay; IEA electronic annotation; IGI genetic interaction; IMP mutant phenotype; ISO sequence orthology; ISS sequence or structural similarity

Genes annotated directly (29):
- Adcyap1 (adenylate cyclase activating polypeptide 1): involved in, ISS; IEA; ISO
- Arrb1 (arrestin, beta 1): acts upstream of or within, IMP PMID:11171997; IMP PMID:9400383 | involved in, ISO; IEA
- Arrb2 (arrestin, beta 2): acts upstream of or within, IMP PMID:10617462; IMP PMID:11130073; IMP PMID:11171997 | involved in, ISO; IEA
- Dynlt1b (dynein light chain Tctex-type 1B): involved in, IMP PMID:10559191
- Frmpd1 (FERM and PDZ domain containing 1): involved in, IEA; ISO
- Git1 (GIT ArfGAP 1): involved in, IBA; ISO
- Git2 (GIT ArfGAP 2): involved in, IBA
- Gpr158: involved in, ISS; IEA; ISO
- Homer2 (homer scaffolding protein 2): acts upstream of or within, IDA (occurs in pancreatic acinar cell; occurs in pancreatic acinus) PMID:12860966
- Itgb3 (integrin beta 3): involved in, ISO; IEA
- Kctd12 (potassium channel tetramerisation domain containing 12): acts upstream of or within, IGI with Gabbr1 (occurs in CNS neuron (sensu Vertebrata); occurs in hippocampus) PMID:20400944 | involved in, IBA; IEA
- Kctd12b (potassium channel tetramerisation domain containing 12b): acts upstream of or within, IGI with Gabbr1 PMID:20400944
- Kctd16 (potassium channel tetramerisation domain containing 16): acts upstream of or within, IGI with Gabbr1 (occurs in CNS neuron (sensu Vertebrata); occurs in hippocampus) PMID:20400944 | involved in, IBA; IEA
- Kctd8 (potassium channel tetramerisation domain containing 8): acts upstream of or within, IGI with Gabbr1 (occurs in CNS neuron (sensu Vertebrata); occurs in hippocampus) PMID:20400944 | involved in, IBA; IEA
- Phf24 (PHD finger protein 24): acts upstream of or within, IMP PMID:25242222
- Plcb1 (phospholipase C, beta 1): involved in, IMP PMID:18493969
- Rgs12 (regulator of G-protein signaling 12): involved in, IBA
- Rgs14 (regulator of G-protein signaling 14): involved in, IEA; IBA; ISO
- Rgs18 (regulator of G-protein signaling 18): acts upstream of or within, IDA PMID:11042171
- Rgs7 (regulator of G protein signaling 7): acts upstream of or within, IDA PMID:22689652; IGI with Gpr158 PMID:22689652 | involved in, IEA; ISO
- Rgs9 (regulator of G-protein signaling 9): involved in, IEA; ISO
- Ric8a (RIC8 guanine nucleotide exchange factor A): acts upstream of or within, ISO
- Slc24a4 (solute carrier family 24 (sodium/potassium/calcium exchanger), member 4): acts upstream of, IMP (occurs in hypothalamus; occurs in neuron) PMID:25096581
- Tub (TUB bipartite transcription factor): acts upstream of or within, IMP PMID:28154160
- Tulp3 (TUB like protein 3): acts upstream of or within, IMP PMID:28154160; ISO PMID:28154160 | involved in, ISS; IEA; ISO
- Usp20 (ubiquitin specific peptidase 20): involved in, ISS; IBA; IEA; ISO
- Usp33 (ubiquitin specific peptidase 33): involved in, ISS; IBA; IEA; ISO
- Zdhhc3 (zinc finger, DHHC domain containing 3): involved in, IMP PMID:19001095; IBA; IEA; ISO
- Zdhhc7 (zinc finger, DHHC domain containing 7): involved in, ISS; IBA; IEA; ISO

Genes annotated directly: involved in, ISO (4):
Gpsm1 Grk5 Itgb1 Pde4d

Genes annotated directly: involved in, IEA (8):
- Pdcl (phosducin-like)
- Pdc (phosducin)
- Ramp2 (receptor (calcitonin) activity modifying protein 2)
- Ramp1 (receptor (calcitonin) activity modifying protein 1)
- Rgs10 (regulator of G-protein signalling 10)
- Rgs11 (regulator of G-protein signaling 11)
- Ramp3 (receptor (calcitonin) activity modifying protein 3)
- Rgs6 (regulator of G-protein signaling 6)

Further genes annotated to more specific terms (141):
- Apela (apelin receptor early endogenous ligand)
- Slit2 (slit guidance ligand 2)
- Gipr (gastric inhibitory polypeptide receptor)
- Grk4
- Klk5 (kallikrein related-peptidase 5)
- Rgs21 (regulator of G-protein signalling 21)
- Ackr5 (atypical chemokine receptor 5)
- Trem2 (triggering receptor expressed on myeloid cells 2)
- Ghrl (ghrelin)
- Ptger3 (prostaglandin E receptor 3 (subtype EP3))
- Acp3 (acid phosphatase 3)
- Rln3 (relaxin 3)
- Apln (apelin)
- Pkd2 (polycystin 2, transient receptor potential cation channel)
- Gas2l2 (growth arrest-specific 2 like 2)
- Tmod2 (tropomodulin 2)
- Oprm1 (opioid receptor, mu 1)
- Klk14 (kallikrein related-peptidase 14)
- Gucy2e (guanylate cyclase 2e)
- Ly6g6e (lymphocyte antigen 6 family member G6E)
- Pde4b (phosphodiesterase 4B, cAMP specific)
- Ulk4 (unc-51-like kinase 4)
- Prmt5 (protein arginine N-methyltransferase 5)
- Aplp1 (amyloid beta precursor like protein 1)
- Plek (pleckstrin)
- Grp (gastrin releasing peptide)
- Palm (paralemmin)
- Rock2 (Rho-associated coiled-coil containing protein kinase 2)
- Cry1 (cryptochrome circadian regulator 1)
- C3 (complement component 3)
- Rgs5 (regulator of G-protein signaling 5)
- Slit3 (slit guidance ligand 3)
- Klk6 (kallikrein related-peptidase 6)
- Sh2b3 (SH2B adaptor protein 3)
- Chga (chromogranin A)
- Prkca (protein kinase C, alpha)
- Rgs20 (regulator of G-protein signaling 20)
- Pde6g (phosphodiesterase 6G, cGMP-specific, rod, gamma)
- Sag (S-antigen, retina and pineal gland (arrestin))
- Stmn1 (stathmin 1)
- Agrp (agouti related neuropeptide)
- Snca (synuclein, alpha)
- Ppp3ca (protein phosphatase 3, catalytic subunit, alpha isoform)
- Grk2
- App (amyloid beta precursor protein)
- Grk6
- Ada (adenosine deaminase)
- Ece1 (endothelin converting enzyme 1)
- Gsk3a (glycogen synthase kinase 3 alpha)
- Atp2b4 (ATPase, Ca++ transporting, plasma membrane 4)
- Pde10a (phosphodiesterase 10A)
- Rgs16 (regulator of G-protein signaling 16)
- Alk (anaplastic lymphoma kinase)
- Cav2 (caveolin 2)
- Rgs17 (regulator of G-protein signaling 17)
- Insl5 (insulin-like 5)
- Necab2 (N-terminal EF-hand calcium binding protein 2)
- Met (met proto-oncogene, receptor tyrosine kinase)
- Pde4a (phosphodiesterase 4A, cAMP specific)
- Adora1 (adenosine A1 receptor)
- F2 (coagulation factor II)
- Rgs4 (regulator of G-protein signaling 4)
- Rnf113a1 (ring finger protein 113A1)
- a (nonagouti)
- Rph3al (rabphilin 3A-like (without C2 domains))
- Ghsr (growth hormone secretagogue receptor)
- Pde3a (phosphodiesterase 3A, cGMP inhibited)
- Rgs1 (regulator of G-protein signaling 1)
- Nrxn1 (neurexin I)
- Drd2 (dopamine receptor D2)
- Rnf113a2 (ring finger protein 113A2)
- Edn1 (endothelin 1)
- Adrb1 (adrenergic receptor, beta 1)
- Prkcb (protein kinase C, beta)
- Vps35 (VPS35 retromer complex component)
- Rgs13 (regulator of G-protein signaling 13)
- Myh9 (myosin, heavy polypeptide 9, non-muscle)
- Bicd1 (BICD cargo adaptor 1)
- Rgs8 (regulator of G-protein signaling 8)
- Aplnr (apelin receptor)
- Pde6h (phosphodiesterase 6H, cGMP-specific, cone, gamma)
- Dnm2 (dynamin 2)
- Adam17 (a disintegrin and metallopeptidase domain 17)
- Becn2 (beclin 2)
- Crtc3 (CREB regulated transcription coactivator 3)
- Grk3
- Calca (calcitonin/calcitonin-related polypeptide, alpha)
- Hif1a (hypoxia inducible factor 1, alpha subunit)
- Rgs19 (regulator of G-protein signaling 19)
- Dnm1 (dynamin 1)
- Ccl5 (C-C motif chemokine ligand 5)
- Rpgrip1l (Rpgrip1-like)
- Mgll (monoglyceride lipase)
- Gper1
- Ubqln2 (ubiquilin 2)
- Pde5a (phosphodiesterase 5A, cGMP-specific)
- Dtnbp1 (dystrobrevin binding protein 1)
- Gabrb3 (GABRB3, gamma-aminobutyric acid type A receptor subunit beta 3)
- Ywhab (tyrosine 3-monooxygenase/tryptophan 5-monooxygenase activation protein, beta polypeptide)
- Crhr2 (corticotropin releasing hormone receptor 2)
- Sstr4 (somatostatin receptor 4)
- Phb1 (prohibitin 1)
- Mrap2 (melanocortin 2 receptor accessory protein 2)
- Abhd6 (abhydrolase domain containing 6)
- Syp (synaptophysin)
- Slc39a14 (solute carrier family 39 (zinc transporter), member 14)
- Rack1 (receptor for activated C kinase 1)
- Pld2 (phospholipase D2)
- Inpp5a (inositol polyphosphate-5-phosphatase A)
- Gpr27
- Rho (rhodopsin)
- Agt (angiotensinogen)
- Mgrn1 (mahogunin, ring finger 1)
- Rock1 (Rho-associated coiled-coil containing protein kinase 1)
- Prkd1 (protein kinase D1)
- Padi2 (peptidyl arginine deiminase, type II)
- Adrb2 (adrenergic receptor, beta 2)
- Cntn2 (contactin 2)
- Camk2b (calcium/calmodulin-dependent protein kinase II, beta)
- Robo1 (roundabout guidance receptor 1)
- Camk2a (calcium/calmodulin-dependent protein kinase II alpha)
- Mrap (melanocortin 2 receptor accessory protein)
- Adm (adrenomedullin)
- Serpine1 (serine (or cysteine) peptidase inhibitor, clade E, member 1)
- Gprasp1
- Gnai2 (G protein subunit alpha i2)
- Rgs2 (regulator of G-protein signaling 2)
- Arrdc3 (arrestin domain containing 3)
- Arr3 (arrestin 3, retinal)
- Fgf8 (fibroblast growth factor 8)
- Nos1 (nitric oxide synthase 1, neuronal)
- Pde2a (phosphodiesterase 2A, cGMP-stimulated)
- Drd3 (dopamine receptor D3)
- Lrrk2 (leucine-rich repeat kinase 2)
- Grm5 (glutamate receptor, metabotropic 5)
- Ppp1r9b (protein phosphatase 1, regulatory subunit 9B)
- Aipl1 (aryl hydrocarbon receptor-interacting protein-like 1)
- Oprl1 (opioid receptor-like 1)
- Ptgdr2 (prostaglandin D2 receptor 2)
- Pomc (pro-opiomelanocortin-alpha)
- Grk1

GO term: regulation of G protein-coupled receptor signaling pathway
Any process that modulates the frequency, rate or extent of G protein-coupled receptor signaling pathway.
Identifier: GO:0008277
Synonyms: regulation of G protein coupled receptor protein signaling pathway; regulation of G protein coupled receptor protein signalling pathway; regulation of G-protein coupled receptor protein signaling pathway; regulation of G-protein coupled receptor protein signalling pathway; regulation of G-protein-coupled receptor protein signalling pathway; regulation of GPCR protein signaling pathway
Parent terms: is a regulation of signal transduction
Regulates: regulates G protein-coupled receptor signaling pathway
Child terms with annotated genes: regulation of opsin-mediated signaling pathway (5); cross-receptor inhibition within G protein-coupled receptor heterodimer (1); protein kinase C deactivation (1); negative regulation of G protein-coupled receptor signaling pathway (90); positive regulation of G protein-coupled receptor signaling pathway (54); regulation of dopamine receptor signaling pathway (14); regulation of adenosine receptor signaling pathway (5); regulation of chemokine-mediated signaling pathway (12); regulation of thrombin-activated receptor signaling pathway (5); regulation of adenylate cyclase-inhibiting adrenergic receptor signaling pathway (1); regulation of adenylate cyclase-activating G protein-coupled receptor signaling pathway (29); regulation of angiotensin-activated signaling pathway (5); regulation of phospholipase C-activating G protein-coupled receptor signaling pathway (10); regulation of G protein-coupled receptor internalization (6); regulation of endocannabinoid signaling pathway (3); regulation of opioid receptor signaling pathway (4)
